Organism: Homo sapiens
Source: Enrichr library BioPlex 2017
Set type: proteins that physically interact with the named protein or belong to its complex
Resource: http://bioplex.hms.harvard.edu/

Genes (57):
ABHD8, AHNAK2, APBB1, ARMC5, CCZ1, CPS1, CSTF1, DHRS4, GORAB, GPN1, GPN3, IRF2BP2, ISL2, KAT14, KBTBD6, KBTBD7, KCTD10, KLHL23, LDB1, LIMD1, MAPRE2, MBIP, MED14, MED17, MED20,
MED24, MEX3C, MEX3D, MN1, MSH3, POLR2A, POLR2B, POLR2C, POLR2D, POLR2E, POLR2F, POLR2G, POLR2I, POLR2J, POLR2L, RBCK1, RECQL5, RNF31, RPAP2, RPRD1A, RPRD1B, RPRD2, SHARPIN, SSBP2, SSBP3,
SSBP4, SUPT6H, TRIM33, YEATS2, ZMYM1, ZMYM6, ZZZ3

Gene set: LMO2
